Organism: Homo sapiens
Source: Probes & Drugs

Targets (7):
- PRE2: inhibitor; covalent
- PSMB10 (proteasome 20S subunit beta 10): cellular pActivity 6.67
- PUP1: inhibitor; covalent
- PSMB2 (proteasome 20S subunit beta 2): biochemical pActivity 5.75; cellular pActivity 8.15
- PSMB7 (proteasome 20S subunit beta 7): inhibitor; covalent
- PSMB5 (proteasome 20S subunit beta 5): cellular pActivity 5.89
- PSMB8 (proteasome 20S subunit beta 8): cellular pActivity 5.55

Compound: PD193734
